Organism: Homo sapiens
Source: Harmonizome dataset GeneRIF Biological Term Annotations
Set type: biological term
Association: gene-biological term associations from literature-supported statements describing functions of genes
Measurement: association by literature curation

Genes (13):
ATP2A2, BRCA1, CDKN1A, CHEK1, H2BC21, HLA-DRB1, MAS1, NFKB1, NOX5, PRKCD, RRM2B, TP53, TRPV4

Gene list: nomediated
